Cell type: Multipotent postnatal progenitor cell, Bone
Species: Homo sapiens
Database: CellMarker 2.0
Papers: Isolation and characterization of multipotent postnatal stem/progenitor cells from human alveolar bone proper. Journal of cranio-maxillo-facial surgery : official publication of the European 2012 (PMID 22421466)
Tissue: Bone
Condition: normal

Marker genes (1):
- STRO-1: experiment (PMID 22421466)
